Organism: Homo sapiens
Source: LncTarD

Positively regulated targets (9):
- CDH1 (cadherin 1): Pancreatic adenocarcinoma, transcriptional regulation, cell migration(-);cell invasion(-); PMID 32414223
- FOXO3 (forkhead box O3): Pancreatic cancer, ceRNA(miR-552-5p), cell metastasis(-);WNT signaling pathway(-); PMID 32020223
- FOXO1 (forkhead box O1): Endometrial cancer, ceRNA, cell proliferation(-);cell migration(-);cell invasion(-); PMID 30019459
- TIMP4 (TIMP metallopeptidase inhibitor 4): Pre-eclampsia, ceRNA(miR-558), cell migration(+);cell invasion(+); PMID 30891826
- TNRC6A (trinucleotide repeat containing adaptor 6A): Myocardial infarction, ceRNA(miR-522-3p), cell viability(-);apoptosis process(+); PMID 34239606
- CASP9 (caspase 9): Choriocarcinoma, cell proliferation(+);cell invasion(-);apoptosis process(-); PMID 27983929
- CASP3 (caspase 3): Choriocarcinoma, cell proliferation(+);cell invasion(-);apoptosis process(-); PMID 27983929
- SNAI1 (snail family transcriptional repressor 1): Non-small cell lung cancer, cell growth(-);cell metastasis(-); PMID 31115010
- ATM (ATM serine/threonine kinase): Lung adenocarcinoma, DNA damage(+); PMID 30796052

Negatively regulated targets (7):
- CTNNB1 (catenin beta 1): Colon cancer, chemosensitivity(-);WNT signaling pathway(-); PMID 29267503
- DPYD (dihydropyrimidine dehydrogenase): Esophageal cancer, DNA methylation;transcriptional regulation, apoptosis process(+);cell cycle(-);chemosensitivity(+); PMID 30226808
- HES1 (hes family bHLH transcription factor 1): Hepatocellular carcinoma, cell proliferation(-);cell invasion(-);Notch signaling pathway(-); PMID 29278875
- miR-23a-3p: Pancreatic cancer, cell invasion(+);apoptosis process(-); PMID 32590069
- miR-324-3p: Colon cancer, sponge, cell viability(+);cell proliferation(+);colony formation(+);apoptosis process(-);WNT signaling pathway(+); PMID 31183860
- NOTCH1 (notch receptor 1): Hepatocellular carcinoma, cell proliferation(-);cell invasion(-);Notch signaling pathway(-); PMID 29278875
- SFRP2 (secreted frizzled related protein 2): Non-small cell lung cancer, ceRNA(miR-522-3p), cell proliferation(+);cell invasion(+);WNT signaling pathway(+); PMID 31190356

Regulator (lncRNA or gene): LINC00261 (long independently transcribed non-coding RNA 261)
